# BL1193 (SETD1A)

Organism: Homo sapiens
Source: Harmonizome dataset NURSA Protein Complexes
Set type: protein complex
Association: protein-protein complex associations by identification of protein in complex recovered using IP-MS
Measurement: protein complex by immuno-precipitation followed by mass spectrometry

Genes (102):
- ARMC7 (armadillo repeat containing 7)
- HSP90AA1 (heat shock protein 90 alpha family class A member 1)
- COLEC12 (collectin subfamily member 12)
- RPL7 (ribosomal protein L7)
- LRRC10 (leucine rich repeat containing 10)
- RPS3 (ribosomal protein S3)
- LMNA (lamin A/C)
- DDX21 (DExD-box helicase 21)
- POLR2E (RNA polymerase II, I and III subunit E)
- HSPA2 (heat shock protein family A (Hsp70) member 2)
- C11orf40 (chromosome 11 putative open reading frame 40)
- UGT1A3 (UDP glucuronosyltransferase family 1 member A3)
- WDR82 (WD repeat domain 82)
- ACTC1 (actin alpha cardiac muscle 1)
- NUP214 (nucleoporin 214)
- NDRG1 (N-myc downstream regulated 1)
- DDX17 (DEAD-box helicase 17)
- UBQLN4 (ubiquilin 4)
- HSP90AB1 (heat shock protein 90 alpha family class B member 1)
- HNRNPR (heterogeneous nuclear ribonucleoprotein R)
- KCNAB3 (potassium voltage-gated channel subfamily A regulatory beta subunit 3)
- CXXC1 (CXXC finger protein 1)
- CKAP5 (cytoskeleton associated protein 5)
- DCD (dermcidin)
- NUP88 (nucleoporin 88)
- HSPA9 (heat shock protein family A (Hsp70) member 9)
- RBBP7 (RB binding protein 7, chromatin remodeling factor)
- TPM3 (tropomyosin 3)
- EXOSC4 (exosome component 4)
- HCFC2 (host cell factor C2)
- TOP2A (DNA topoisomerase II alpha)
- HCFC1 (host cell factor C1)
- NUMA1 (nuclear mitotic apparatus protein 1)
- DDX41 (DEAD-box helicase 41)
- HSPD1 (heat shock protein family D (Hsp60) member 1)
- TUBA1B (tubulin alpha 1b)
- POLDIP3 (DNA polymerase delta interacting protein 3)
- TPM2 (tropomyosin 2)
- MAST3 (microtubule associated serine/threonine kinase 3)
- NOP2 (NOP2 nucleolar protein)
- ASH2L (ASH2 like, histone lysine methyltransferase complex subunit)
- MATR3 (matrin 3)
- BBX (BBX high mobility group box domain containing)
- H2BC10 (H2B clustered histone 10)
- KCNAB2 (potassium voltage-gated channel subfamily A regulatory beta subunit 2)
- TUBB6 (tubulin beta 6 class V)
- STK10 (serine/threonine kinase 10)
- EXOSC6 (exosome component 6)
- CNNM3 (cyclin and CBS domain divalent metal cation transport mediator 3)
- RPL10A (ribosomal protein L10a)
- HSPA1B (heat shock protein family A (Hsp70) member 1B)
- NUP62 (nucleoporin 62)
- DNAH7 (dynein axonemal heavy chain 7)
- DDX5 (DEAD-box helicase 5)
- PRPF40A (pre-mRNA processing factor 40A)
- EEF1A1 (eukaryotic translation elongation factor 1 alpha 1)
- IGFBP3 (insulin like growth factor binding protein 3)
- RBBP5 (RB binding protein 5, histone lysine methyltransferase complex subunit)
- CDC5L (cell division cycle 5 like)
- PRDX2 (peroxiredoxin 2)
- HNRNPM (heterogeneous nuclear ribonucleoprotein M)
- TUBB (tubulin beta class I)
- HNRNPU (heterogeneous nuclear ribonucleoprotein U)
- TUBA1C (tubulin alpha 1c)
- TUBB2A (tubulin beta 2A class IIa)
- DNAJC6 (DnaJ heat shock protein family (Hsp40) member C6)
- BOD1L1 (biorientation of chromosomes in cell division 1 like 1)
- NOP56 (NOP56 ribonucleoprotein)
- ZNF833P (zinc finger protein 833, pseudogene)
- NEDD1 (NEDD1 gamma-tubulin ring complex targeting factor)
- WDR5 (WD repeat domain 5)
- RPL7A (ribosomal protein L7a)
- ME1 (malic enzyme 1)
- XPO1 (exportin 1)
- KIF13A (kinesin family member 13A)
- RPS8 (ribosomal protein S8)
- HSPA6 (heat shock protein family A (Hsp70) member 6)
- EXOSC9 (exosome component 9)
- ZC3HAV1 (zinc finger CCCH-type containing, antiviral 1)
- EIF4A2 (eukaryotic translation initiation factor 4A2)
- TARDBP (TAR DNA binding protein)
- TUBA3E (tubulin alpha 3e)
- PLOD3 (procollagen-lysine,2-oxoglutarate 5-dioxygenase 3)
- MKI67 (marker of proliferation Ki-67)
- RFC5 (replication factor C subunit 5)
- GTF2I (general transcription factor IIi)
- ACTG1 (actin gamma 1)
- NAB1 (NGFI-A binding protein 1)
- WDHD1 (WD repeat and HMG-box DNA binding protein 1)
- TUBB4B (tubulin beta 4B class IVb)
- HSPA5 (heat shock protein family A (Hsp70) member 5)
- HSPA8 (heat shock protein family A (Hsp70) member 8)
- RPL8 (ribosomal protein L8)
- LRFN3 (leucine rich repeat and fibronectin type III domain containing 3)
- EXOSC10 (exosome component 10)
- PCBP1 (poly(rC) binding protein 1)
- SETD1A (SET domain containing 1A, histone lysine methyltransferase)
- VIM (vimentin)
- NAT10 (N-acetyltransferase 10)
- NUCLEOLIN (nucleolin multifunctional protein)
- PER1 (period circadian regulator 1)
- DDX39A (DExD-box helicase 39A)
